Cell type: CD14 monocyte, Bone marrow
Species: Homo sapiens
Database: CellMarker 2.0
Papers: Dysregulated hematopoiesis in bone marrow marks severe COVID-59. Cell discovery 2021 (PMID 34349096)
Tissue: Bone marrow
Condition: normal

Marker genes (2):
- FCN1 (ficolin 1): experiment (PMID 34349096)
- CD14 (CD14 molecule): experiment (PMID 34349096)
